Relations of Homo sapiens THAP9 in curated interaction databases, through Pathway Commons

THAP9 interacts with KCTD17 (IntAct/BioGRID) [PMID 26186194, 28514442, 33961781]; KIF14 (BioGRID) [PMID 31586073]; MRPL50 (IntAct/BioGRID) [PMID 26496610]; MRPL9 (IntAct/BioGRID) [PMID 26496610]; YWHAZ (BioGRID) [PMID 35271311].